Organism: Homo sapiens
Source: Enrichr library Rare Diseases AutoRIF ARCHS4 Predictions
Set type: genes associated with a disease
Resource: https://amp.pharm.mssm.edu/geneshot/

Genes (200):
ADAM8, ADCY7, ADGRE5, ADORA2A, AKNA, AOAH, AP5B1, APBB1IP, APOBR, ARAP1, ARHGAP25, ARHGAP27, ARHGAP30, ARHGAP4, ARHGAP45, ARHGAP9, ARHGEF1, ARID5A, ARRB2, ATP2A3, BCL3, CARD11, CARMIL2, CCDC88B, CCR5,
CD37, CD3E, CD4, CD48, CD53, CDC42SE1, CORO1A, CORO7, CSF2RB, CSK, CTSS, CYBA, CYTH1, CYTH4, DEF6, DENND1C, DENND4B, DHX58, DOCK2, DOCK8, DOK3, EFHD2, EHBP1L1, EHD1, ELF4,
ELL, EML3, ETS1, FERMT3, FGD3, FGR, FMNL1, GBP2, GMIP, GNAI2, GPR132, GPSM3, GRK2, GRK6, HCK, HCLS1, HELZ2, HLA-A, HLA-B, HLA-C, HLA-E, ICAM3, IKZF1, IL10RA, IL16,
IL17RA, IL4R, IRF1, IRF5, IRF7, ISG20, ITGAL, ITGAX, JAK3, KLF13, LAPTM5, LCP1, LCP2, LGALS9, LILRB1, LILRB2, LILRB3, LITAF, LRCH4, LSP1, LYN, MAN2B1, MAPKAPK2, MGAT1, MOB3A,
MX2, MYO1F, MYO1G, MYO9B, NADK, NBEAL2, NCF1, NCF1B, NCF1C, NCF2, NCKAP1L, NFKB1, NFKB2, NFKBIE, NINJ1, NLRC5, NOD2, OAS2, OGFR, OSCAR, PARP10, PARP12, PARP14, PARVG, PIK3AP1,
PIK3CD, PIK3R5, PILRA, PIM3, PLCB2, PLEKHO2, PPM1M, PPP1R18, PPP6R1, PRKCD, PSD4, PTK2B, PTPN6, PTPRC, RAC2, RAPGEF1, RASAL3, RASGRP2, RASSF5, RELB, RHOG, RIN3, RNF19B, RPS6KA1, RUNX3,
SASH3, SBNO2, SELPLG, SH3BP1, SHKBP1, SIGLEC9, SIPA1, SLAMF1, SLC15A3, SMAP2, SPI1, SQOR, STAT5A, STAT6, STK40, STX11, STXBP2, SUN2, TAGAP, TAP1, TBC1D10C, TCIRG1, TEP1, TFEB, TGFB1,
THEMIS2, TICAM1, TLR2, TLR8, TMC6, TMC8, TNFAIP2, TNFAIP8, TNFRSF14, TNFRSF1B, TNIP1, TRAF1, TRAPPC10, TRIM25, TYK2, TYMP, UNC13D, UNC93B1, VASP, VAV1, VSIR, WAS, WIPF1, XXBAC-BPG246D15.9, ZC3H12A

Set: Chronic active Epstein-Barr virus infection
